Organism: Mus musculus
Source: Mouse Genome Informatics, Mammalian Phenotype annotations of single-gene genotypes

Genes whose perturbation gives this phenotype (4):
- Eif2b5 (eukaryotic translation initiation factor 2B, subunit 5 epsilon): Eif2b5<tm1.1Vdk>/Eif2b5<tm1.1Vdk> PMID:26974157
- Hyal1 (hyaluronoglucosaminidase 1): Hyal1<tm1Stn>/Hyal1<tm1Stn> PMID:18344557
- Sim2 (single-minded family bHLH transcription factor 2): Sim2<tm1Shmb>/Sim2<tm1Shmb> PMID:12203729
- Hyal2 (hyaluronoglucosaminidase 2): Hyal2<tm1.1Bfla>/Hyal2<tm1.1Bfla> PMID:28081210

Further genes annotated to more specific terms (2):
Stab2, Wrn

Phenotype: increased hyaluronic acid level
more than the expected amount of hyaluronic acid, an anionic nonsulfated glycosaminoglycan containing the constituent sugars: glucuronic acid and glucosamine
Identifier: MP:0014429
Synonyms: elevated hyaluronan level
Parent terms: is a abnormal hyaluronic acid level
Child terms with annotated genes: increased circulating hyaluronic acid level (3)
